Regulator: mmu-miR-148a-5p
Species: Mus musculus
Database: RegNetwork

Targets (29):
- Spen (spen family transcription repressor)
- Zc3h14 (zinc finger CCCH type containing 14)
- Eef1a1 (eukaryotic translation elongation factor 1 alpha 1)
- Socs5 (suppressor of cytokine signaling 5)
- Alg8 (ALG8 alpha-1,3-glucosyltransferase)
- Npm1 (nucleophosmin 1)
- Pum1 (pumilio RNA-binding family member 1)
- Actg1 (actin, gamma, cytoplasmic 1)
- Zmym2 (zinc finger, MYM-type 2)
- Fhip1b (FHF complex subunit HOOK interacting protein 1B)
- Fam13b (family with sequence similarity 13, member B)
- Barhl2 (BarH like homeobox 2)
- Tsc22d2 (TSC22 domain family, member 2)
- Epcam (epithelial cell adhesion molecule)
- Celf1 (CUGBP, Elav-like family member 1)
- Sycp3 (synaptonemal complex protein 3)
- Pou2f1 (POU domain, class 2, transcription factor 1)
- Plxna2 (plexin A2)
- Macroh2a2 (macroH2A.2 histone)
- Nucb2 (nucleobindin 2)
- Gphn (gephyrin)
- Gnb1 (guanine nucleotide binding protein (G protein), beta 1)
- Vma12 (vacuolar ATPase assembly factor VMA12)
- Hspa5 (heat shock protein family A (Hsp70) member 5)
- Etf1 (eukaryotic translation termination factor 1)
- Ppp2r5e (protein phosphatase 2, regulatory subunit B', epsilon)
- Strbp (spermatid perinuclear RNA binding protein)
- Usp3 (ubiquitin specific peptidase 3)
- Rcn2 (reticulocalbin 2)
